NONHSAG054262
Homo sapiens, miEAA, NPInter mature

microRNAs (4):
hsa-miR-188-3p, hsa-miR-27b-3p, hsa-miR-3184-3p, hsa-miR-423-5p
